# multiple intestinal atresia

Organism: Danio rerio
Source: Alliance of Genome Resources disease annotations
Evidence codes: IEA electronic annotation

An intestinal disease characterized by the presence of numerous atresic segments in the small and large intestines that has material basis in homozygous or compound heterozygous mutation in the TTC7A gene on chromosome 2p21.

Associated genes (1):
- ttc7a (tetratricopeptide repeat domain 7A): implicated via orthology, IEA based on TTC7A (Hsa)

Identifier: DOID:14671
Synonyms: familial intestinal polyatresia syndrome; FIPA; gastrointestinal defects and immunodeficiency syndrome 1; GIDID1; MINAT; multiple gastrointestinal atresias
Parent terms: is a autosomal recessive disease; is a intestinal atresia; is a Gastrointestinal defects and immunodeficiency syndrome
